Signature: StemCell_Kubach07_23genes
Species: Homo sapiens
Database: GeneSigDB
Description: Table 1 Differential expressed proteins: activated CD4+ T cells versus CD25+ Treg cells The ratios of protein spot intensities comparing activated CD4+ T cells with activated CD25+ Treg cells are shown. Proteins from whole-cell lysates were separated by 2D gel electrophoresis. Corresponding protein spots were matched using the ProteomWeaver image analysis software  and intensities were acquired. Intensity ratios were calculated on the basis of 2D PAGE from sets of T cells derived from 3 individual human volunteers performed as triplicates.
Tissue: Stem Cell
Study organism: Human
Platform: Custom cDNA Array
Source paper: PMID 17502455, Table11

Genes (16):
PROX1, RRM1, EHD1, TPT1, DUT, LGALS1, PSMB7, NME1, FEN1, FKBP4, TPM3, ACTG1, STMN1, CLC, EIF5A, ACTB
